# Insulin, porcine

Organism: Homo sapiens
Source: Harmonizome dataset DrugBank Drug Targets
Set type: drug
Association: protein-drug associations by manual literature curation
Measurement: association by literature curation

Genes (15):
CYP1A2 HLA-DQA2 SYTL4 INSR CPE PCSK2 CCN3 IGFBP7 LRP2 CTSD IDE PCSK1 HLA-DQB1 RB1 IGF1R

Link: http://www.drugbank.ca/drugs/DB00071
